Bacillus phage SF6: curated Gene Ontology annotations
Source: UniProt-GOA
Evidence codes: IPI physical interaction

identical protein binding (molecular function, GO:0042802)
- 1 (Terminase small subunit): enables, IPI with UniProtKB:P68928 PMID:22207627
